Streptomyces maritimus: curated Gene Ontology annotations
Source: UniProt-GOA
Evidence codes: IPI physical interaction

identical protein binding (molecular function, GO:0042802)
- encM (FAD-binding PCMH-type domain-containing protein): enables, IPI with UniProtKB:Q9KHK2 PMID:24162851
